# M14.75 Protein synthesis

Organism: Homo sapiens
Source: BloodGen3 blood transcription modules
Method: co-expression across 16 blood transcriptome conditions

Genes (15):
- LOC644039
- DPH5 (diphthamide biosynthesis 5)
- NOP53 (NOP53 ribosome biogenesis factor)
- COMMD6 (COMM domain containing 6)
- EIF3E (eukaryotic translation initiation factor 3 subunit E)
- LOC285176
- NSA2 (NSA2 ribosome biogenesis factor)
- EIF3H (eukaryotic translation initiation factor 3 subunit H)
- LOC400963
- LOC387867
- RPL15 (ribosomal protein L15)
- SNHG32 (small nucleolar RNA host gene 32)
- HINT1 (histidine triad nucleotide binding protein 1)
- LOC728973
- UXT (ubiquitously expressed prefoldin like chaperone)

Module aggregate: A1
